GO term: regulation of cold-induced thermogenesis
Species: Rattus norvegicus
Database: Gene Ontology annotations
Description: Any process that modulates the frequency, rate or extent of cold-induced thermogenesis.
Identifier: GO:0120161
Parent terms: is a regulation of multicellular organismal process
Regulates: regulates cold-induced thermogenesis
Child terms with annotated genes: positive regulation of cold-induced thermogenesis (104); negative regulation of cold-induced thermogenesis (48)
Aspect: biological process
Evidence codes: IEA electronic annotation; ISO sequence orthology

Genes annotated directly (3):
- Dhrs7b (dehydrogenase/reductase 7B): acts upstream of or within, ISO
- Pwwp2b (PWWP domain containing 2B): involved in, IEA; ISO
- Slc25a44 (solute carrier family 25, member 44): involved in, IEA; ISO

Further genes annotated to more specific terms (151):
Abhd6, Acadl, Ache, Acot11, Acot13, Acsl1, Actn3, Acvr2b, Adam17, Adamts5, Adcyap1, Adipoq, Adipor1, Adipor2, Adrb1, Adrb2, Adrb3, Aldh1a1, Alms1, Alpl, Apc, Appl2, Arrdc3, Atf4, Bmal1,
Bscl2, Cav1, Ccr2, Cd36, Cd36l1, Cebpb, Cidea, Cmklr1, Cnot3, Cpt2, Cxcr4, Dbh, Ddit3, Decr1, Dio2, Dock7, Dync1h1, Ebf2, Ehmt1, Elovl3, Elovl6, Epas1, Esrrg, Fabp4, Fabp5,
Ffar4, Fgf21, Fh, Flcn, Foxc2, G0s2, Gadd45g, Gatm, Ghrl, Gja1, Gnas, Gpr3, Grb10, Hadh, Hcrt, Hdac3, Hoxc10, Hsf1, Id1, Igf1r, Il13, Il15, Il18, Il18r1, Il4,
Il4r, Ip6k1, Irf4, Jak2, Kdm1a, Kdm3a, Kdm6b, Ksr2, Lama4, Lcn2, Lep, Lepr, Letmd1, Lgr4, Lnpep, LOC134486712, Lpin1, Map2k6, Mfap2, Mfn2, Notch1, Nova1, Nova2, Npr3, Nr1d1,
Nr1h2, Nr1h3, Nrdc, Ogt, Oma1, Oxt, Oxtr, Pctp, Pdgfc, Pemt, Per2, Pgam5, Phox2b, Plac8, Plcl1, Plcl2, Ppargc1a, Ppargc1b, Prdm16, Prkab1, Prkab2, Prlr, Pth2r, Qki, Rb1,
Rbpj, Rheb, Scd, Sfxn5, Sirt6, Sln, Smarca4, Stat6, Stk11, Syk, Tfe3, Thra, Tle3, Tlr4, Trpm8, Trpv2, Tshr, Ucp1, Ucp2, Ucp3, Vegfa, Wnt10b, Ybx2, Zbtb7b, Zfp423,
Zfp516
